Organism: Canis lupus familiaris
Source: Gene Ontology annotations
Aspect: cellular component
Evidence codes: IEA electronic annotation

Genes annotated directly (1):
- CDK13 (cyclin dependent kinase 13): part of, IEA

Further genes annotated to more specific terms (14):
CCNH, CCNK, CCNT1, CDK12, CDK19, CDK7, CDK9, ERCC3, GTF2H1, GTF2H3, GTF2H4, GTF2H5, LOC478089, MNAT1

GO term: nuclear cyclin-dependent protein kinase holoenzyme complex
Cyclin-dependent protein kinase (CDK) complex found in the nucleus.
Identifier: GO:0019908
Parent terms: is a cyclin-dependent protein kinase holoenzyme complex; is a nuclear protein-containing complex
Child terms with annotated genes: transcription factor TFIIH holo complex (9); cyclin/CDK positive transcription elongation factor complex (5); CKM complex (1)
